# Action Tremor

Organism: Homo sapiens
Source: DisGeNET, curated associations
Class: Sign or Symptom

Associated genes (9):
- SCN8A (sodium voltage-gated channel alpha subunit 8): score 0.40; CTD; 1 papers
- ACHE (acetylcholinesterase (Yt blood group)): score 0.30; CTD; 1 papers
- ADORA2A (adenosine A2a receptor): score 0.30; CTD; 1 papers
- ADRB2 (adrenoceptor beta 2): score 0.30; CTD; 4 papers
- ATP7A (ATPase copper transporting alpha): score 0.30; CTD; 1 papers
- CHRM4 (cholinergic receptor muscarinic 4): score 0.30; CTD; 1 papers
- CYP2D6 (cytochrome P450 family 2 subfamily D member 6 (gene/pseudogene)): score 0.30; CTD; 1 papers
- HTR1A (5-hydroxytryptamine receptor 1A): score 0.30; CTD; 1 papers
- TRH (thyrotropin releasing hormone): score 0.30; CTD; 2 papers

UMLS: C0234376
